microRNA set: UPF3A
Species: Homo sapiens
Database: miEAA, NPInter mature

microRNAs (12):
hsa-miR-664a-3p hsa-miR-1299 hsa-miR-512-3p hsa-miR-618 hsa-miR-2115-3p hsa-miR-103a-2-5p hsa-miR-3182 hsa-miR-509-3-5p hsa-miR-1205 hsa-miR-3142 hsa-miR-645 hsa-miR-509-3p
